# GO0043584 nose development

Organism: Homo sapiens
Source: miEAA, miRWalk GO mature

microRNAs (14):
hsa-miR-192-5p, hsa-miR-590-3p, hsa-miR-375-3p, hsa-miR-26b-5p, hsa-miR-1229-3p, hsa-miR-454-3p, hsa-miR-124-3p, hsa-miR-98-5p, hsa-miR-615-3p, hsa-miR-877-3p, hsa-miR-215-5p, hsa-let-7b-5p, hsa-let-7e-5p, hsa-miR-196a-5p
